Organism: Macaca mulatta
Source: Gene Ontology annotations
Aspect: cellular component
Evidence codes: IBA biological aspect of ancestor; IEA electronic annotation

Genes annotated directly (5):
- SNX1 (sorting nexin 1): part of, IEA; IBA
- SNX2 (sorting nexin 2): part of, IEA; IBA
- SNX32 (sorting nexin 32): part of, IEA
- SNX5 (sorting nexin 5): part of, IEA
- SNX6 (sorting nexin 6): part of, IEA

GO term: retromer, tubulation complex
The dimeric subcomplex of the retromer, believed to be peripherally associated with the membrane. This dimeric complex is responsible for remodeling endosomal membranes to form a tube-structure to which cargo molecules are selected for recycling. The budding yeast complex comprises Vps5p and Vps17p, and may contain multiple copies of a Vps5p/Vps17p dimer. The mammalian complex contains SNX1 or SNX2 dimerized with SNX5 or SNX6.
Identifier: GO:0030905
Synonyms: heterodimeric membrane-deforming retromer subcomplex; retromer complex, outer shell; SNX-BAR dimer
Parent terms: is a membrane protein complex; part of retromer complex
